# chloride transmembrane transporter activity

Organism: Homo sapiens
Source: Harmonizome dataset GO Molecular Function Annotations 2025
Set type: molecular function
Association: gene-molecular function associations from curated gene annotations
Measurement: association by literature curation

Catalysis of the transfer of chloride ions from one side of a membrane to the other. (Gene Ontology, GO_0015108)

Genes (87):
ANO10, CLIC4, SLC26A6, GLRA3, GABRR1, ANO7, CLIC2, ANO1, GLRA1, CLCNKA, GABRB1, CLCA1, GABRA6, SLC4A3, CLCNKB, ANO6, SLC26A3, GABRQ, GABRA3, ANO2, SLC26A4, APOL1, SLC4A9, CLCN6, SLC12A2,
GABRG3, SLC25A14, SLC25A27, SLC12A5, BEST1, GABRB2, SLC4A8, CLCA4, SLC26A7, GABRR2, TTYH3, SLC26A2, GABRA1, FXYD1, CFTR, GABRD, ANO4, ANO3, SLC17A6, SLC26A1, TTYH1, CLCN7, SLC26A8, GABRP, UCP2,
GABRA2, BEST4, CLCC1, TTYH2, SLC17A8, GABRG1, ANO8, GABRR3, ANO9, CLIC6, CLIC1, SLC4A2, GLRA2, SLC17A7, SLC1A4, CLCN4, GLRB, GABRB3, FXYD3, SLC26A5, GABRA5, OCA2, SLC12A9, BEST2, SLC4A1,
CLCN3, SLC1A1, CLCA2, MFSD8, SLC26A9, CLIC3, GABRE, BSND, GABRA4, GABRG2, SLC26A11, ANO5

Link: http://amigo.geneontology.org/amigo/term/GO:0015108
